Factor: KAT7 (lysine acetyltransferase 7) (part 2 of 4)
Species: Homo sapiens
Database: GTRD 20.06
Method: at least one ChIP-seq meta-cluster of the factor in the promoter, -1000 to +100 bp from the transcription start site

Bound genes, continued:
ENSG00000141858, ENSG00000141979, ENSG00000145391, ENSG00000145979, ENSG00000148362, ENSG00000151327, ENSG00000152926, ENSG00000154874, ENSG00000156273, ENSG00000158169, ENSG00000158747, ENSG00000159216, ENSG00000159239, ENSG00000164053, ENSG00000165121, ENSG00000166272, ENSG00000166848, ENSG00000167774, ENSG00000167807, ENSG00000168852, ENSG00000169093, ENSG00000170919, ENSG00000171570, ENSG00000172014, ENSG00000176700,
ENSG00000177738, ENSG00000177822, ENSG00000178081, ENSG00000178636, ENSG00000178882, ENSG00000180385, ENSG00000181135, ENSG00000181222, ENSG00000181741, ENSG00000182057, ENSG00000182621, ENSG00000184220, ENSG00000184414, ENSG00000186184, ENSG00000186301, ENSG00000186854, ENSG00000188002, ENSG00000196096, ENSG00000196295, ENSG00000196605, ENSG00000196741, ENSG00000196826, ENSG00000196951, ENSG00000197536, ENSG00000197670,
ENSG00000197912, ENSG00000198948, ENSG00000200084, ENSG00000203321, ENSG00000203441, ENSG00000203497, ENSG00000203546, ENSG00000203709, ENSG00000203761, ENSG00000204055, ENSG00000204685, ENSG00000204709, ENSG00000204860, ENSG00000205534, ENSG00000206417, ENSG00000212127, ENSG00000213160, ENSG00000213204, ENSG00000213888, ENSG00000214265, ENSG00000214559, ENSG00000214900, ENSG00000215067, ENSG00000215447, ENSG00000215464,
ENSG00000215483, ENSG00000215838, ENSG00000215878, ENSG00000216775, ENSG00000217801, ENSG00000218586, ENSG00000218617, ENSG00000220804, ENSG00000221990, ENSG00000223398, ENSG00000223478, ENSG00000223508, ENSG00000223509, ENSG00000223546, ENSG00000223653, ENSG00000223725, ENSG00000223734, ENSG00000223745, ENSG00000223791, ENSG00000223799, ENSG00000223804, ENSG00000223813, ENSG00000224032, ENSG00000224043, ENSG00000224063,
ENSG00000224086, ENSG00000224093, ENSG00000224358, ENSG00000224418, ENSG00000224441, ENSG00000224467, ENSG00000224616, ENSG00000224786, ENSG00000225173, ENSG00000225205, ENSG00000225264, ENSG00000225292, ENSG00000225407, ENSG00000225446, ENSG00000225506, ENSG00000225511, ENSG00000225650, ENSG00000225675, ENSG00000225727, ENSG00000225806, ENSG00000225850, ENSG00000225880, ENSG00000225969, ENSG00000225975, ENSG00000226242,
ENSG00000226314, ENSG00000226330, ENSG00000226419, ENSG00000226747, ENSG00000226756, ENSG00000226767, ENSG00000226803, ENSG00000226819, ENSG00000226864, ENSG00000226900, ENSG00000226944, ENSG00000227036, ENSG00000227038, ENSG00000227175, ENSG00000227236, ENSG00000227262, ENSG00000227370, ENSG00000227397, ENSG00000227398, ENSG00000227482, ENSG00000227540, ENSG00000227589, ENSG00000227671, ENSG00000227775, ENSG00000227790,
ENSG00000227799, ENSG00000227959, ENSG00000228175, ENSG00000228201, ENSG00000228265, ENSG00000228274, ENSG00000228293, ENSG00000228322, ENSG00000228327, ENSG00000228393, ENSG00000228616, ENSG00000228624, ENSG00000228801, ENSG00000228816, ENSG00000228839, ENSG00000228903, ENSG00000228933, ENSG00000229388, ENSG00000229539, ENSG00000229582, ENSG00000229666, ENSG00000229766, ENSG00000229862, ENSG00000229931, ENSG00000229947,
ENSG00000230021, ENSG00000230084, ENSG00000230091, ENSG00000230185, ENSG00000230310, ENSG00000230337, ENSG00000230530, ENSG00000230555, ENSG00000230641, ENSG00000230647, ENSG00000230658, ENSG00000230866, ENSG00000230952, ENSG00000230955, ENSG00000231113, ENSG00000231154, ENSG00000231160, ENSG00000231170, ENSG00000231187, ENSG00000231188, ENSG00000231770, ENSG00000231856, ENSG00000231909, ENSG00000232098, ENSG00000232202,
ENSG00000232412, ENSG00000232504, ENSG00000233058, ENSG00000233098, ENSG00000233108, ENSG00000233203, ENSG00000233491, ENSG00000233509, ENSG00000233780, ENSG00000233797, ENSG00000233825, ENSG00000233871, ENSG00000234233, ENSG00000234336, ENSG00000234350, ENSG00000234494, ENSG00000234509, ENSG00000234571, ENSG00000235042, ENSG00000235280, ENSG00000235354, ENSG00000235501, ENSG00000235586, ENSG00000235663, ENSG00000235790,
ENSG00000236008, ENSG00000236017, ENSG00000236021, ENSG00000236153, ENSG00000236200, ENSG00000236255, ENSG00000236269, ENSG00000236514, ENSG00000236527, ENSG00000236643, ENSG00000236677, ENSG00000236816, ENSG00000237004, ENSG00000237021, ENSG00000237054, ENSG00000237494, ENSG00000237753, ENSG00000237854, ENSG00000237945, ENSG00000237980, ENSG00000238045, ENSG00000238058, ENSG00000238123, ENSG00000238221, ENSG00000238279,
ENSG00000238287, ENSG00000238290, ENSG00000239445, ENSG00000239523, ENSG00000239569, ENSG00000239969, ENSG00000239985, ENSG00000240050, ENSG00000240063, ENSG00000240524, ENSG00000240790, ENSG00000241622, ENSG00000242073, ENSG00000242154, ENSG00000242242, ENSG00000242797, ENSG00000243225, ENSG00000243479, ENSG00000244036, ENSG00000244255, ENSG00000244265, ENSG00000244300, ENSG00000244513, ENSG00000244627, ENSG00000244649,
ENSG00000244879, ENSG00000245059, ENSG00000245112, ENSG00000245281, ENSG00000245322, ENSG00000245904, ENSG00000245910, ENSG00000245958, ENSG00000246250, ENSG00000246263, ENSG00000246560, ENSG00000246889, ENSG00000246982, ENSG00000247199, ENSG00000247324, ENSG00000247735, ENSG00000247844, ENSG00000248121, ENSG00000248235, ENSG00000248275, ENSG00000248334, ENSG00000248727, ENSG00000248925, ENSG00000249085, ENSG00000249141,
ENSG00000249240, ENSG00000249494, ENSG00000249540, ENSG00000249650, ENSG00000249673, ENSG00000249740, ENSG00000249898, ENSG00000249996, ENSG00000250049, ENSG00000250061, ENSG00000250222, ENSG00000250264, ENSG00000250299, ENSG00000250622, ENSG00000250644, ENSG00000250938, ENSG00000250999, ENSG00000251015, ENSG00000251026, ENSG00000251079, ENSG00000251131, ENSG00000251298, ENSG00000251396, ENSG00000251445, ENSG00000251461,
ENSG00000251583, ENSG00000251604, ENSG00000251685, ENSG00000252139, ENSG00000252192, ENSG00000253133, ENSG00000253172, ENSG00000253320, ENSG00000253535, ENSG00000253552, ENSG00000253582, ENSG00000253603, ENSG00000253695, ENSG00000253720, ENSG00000253882, ENSG00000253917, ENSG00000254286, ENSG00000254333, ENSG00000254483, ENSG00000254554, ENSG00000254635, ENSG00000254678, ENSG00000254692, ENSG00000254762, ENSG00000254779,
ENSG00000254854, ENSG00000254860, ENSG00000254929, ENSG00000254973, ENSG00000255121, ENSG00000255136, ENSG00000255139, ENSG00000255145, ENSG00000255182, ENSG00000255234, ENSG00000255254, ENSG00000255292, ENSG00000255339, ENSG00000255432, ENSG00000255439, ENSG00000255507, ENSG00000255508, ENSG00000255517, ENSG00000255585, ENSG00000255663, ENSG00000255835, ENSG00000255872, ENSG00000255921, ENSG00000255992, ENSG00000256028,
ENSG00000256030, ENSG00000256073, ENSG00000256164, ENSG00000256206, ENSG00000256377, ENSG00000256407, ENSG00000256500, ENSG00000256594, ENSG00000256632, ENSG00000256646, ENSG00000256825, ENSG00000256861, ENSG00000256950, ENSG00000256966, ENSG00000257135, ENSG00000257155, ENSG00000257252, ENSG00000257303, ENSG00000257327, ENSG00000257341, ENSG00000257355, ENSG00000257433, ENSG00000257545, ENSG00000257800, ENSG00000257818,
ENSG00000257878, ENSG00000257921, ENSG00000258048, ENSG00000258101, ENSG00000258186, ENSG00000258230, ENSG00000258256, ENSG00000258311, ENSG00000258325, ENSG00000258446, ENSG00000258457, ENSG00000258539, ENSG00000258568, ENSG00000258633, ENSG00000258655, ENSG00000258658, ENSG00000258704, ENSG00000258777, ENSG00000258881, ENSG00000258957, ENSG00000258982, ENSG00000258999, ENSG00000259053, ENSG00000259054, ENSG00000259060,
ENSG00000259066, ENSG00000259088, ENSG00000259115, ENSG00000259164, ENSG00000259235, ENSG00000259251, ENSG00000259319, ENSG00000259347, ENSG00000259349, ENSG00000259353, ENSG00000259363, ENSG00000259409, ENSG00000259467, ENSG00000259522, ENSG00000259579, ENSG00000259595, ENSG00000259641, ENSG00000259687, ENSG00000259738, ENSG00000259784, ENSG00000259788, ENSG00000259843, ENSG00000259943, ENSG00000259984, ENSG00000260000,
ENSG00000260007, ENSG00000260018, ENSG00000260057, ENSG00000260093, ENSG00000260101, ENSG00000260170, ENSG00000260213, ENSG00000260233, ENSG00000260281, ENSG00000260282, ENSG00000260342, ENSG00000260352, ENSG00000260404, ENSG00000260420, ENSG00000260430, ENSG00000260475, ENSG00000260493, ENSG00000260498, ENSG00000260526, ENSG00000260537, ENSG00000260565, ENSG00000260584, ENSG00000260657, ENSG00000260714, ENSG00000260729,
ENSG00000260735, ENSG00000260742, ENSG00000260778, ENSG00000260806, ENSG00000260927, ENSG00000261002, ENSG00000261029, ENSG00000261071, ENSG00000261094, ENSG00000261130, ENSG00000261202, ENSG00000261423, ENSG00000261431, ENSG00000261439, ENSG00000261459, ENSG00000261485, ENSG00000261553, ENSG00000261717, ENSG00000261886, ENSG00000262099, ENSG00000262304, ENSG00000262481, ENSG00000262583, ENSG00000262587, ENSG00000262633,
ENSG00000262660, ENSG00000262728, ENSG00000262879, ENSG00000263212, ENSG00000263293, ENSG00000263307, ENSG00000263620, ENSG00000263809, ENSG00000263884, ENSG00000263917, ENSG00000263934, ENSG00000264070, ENSG00000264187, ENSG00000264300, ENSG00000264443, ENSG00000264538, ENSG00000264575, ENSG00000264668, ENSG00000265008, ENSG00000265257, ENSG00000265401, ENSG00000265451, ENSG00000266036, ENSG00000266473, ENSG00000266501,
ENSG00000266575, ENSG00000266824, ENSG00000266929, ENSG00000266969, ENSG00000267001, ENSG00000267036, ENSG00000267084, ENSG00000267110, ENSG00000267140, ENSG00000267179, ENSG00000267185, ENSG00000267228, ENSG00000267261, ENSG00000267265, ENSG00000267280, ENSG00000267282, ENSG00000267321, ENSG00000267322, ENSG00000267334, ENSG00000267395, ENSG00000267416, ENSG00000267475, ENSG00000267598, ENSG00000267676, ENSG00000267699,
ENSG00000267740, ENSG00000267751, ENSG00000267778, ENSG00000267827, ENSG00000267852, ENSG00000267858, ENSG00000268061, ENSG00000268107, ENSG00000268364, ENSG00000268750, ENSG00000268790, ENSG00000268870, ENSG00000269026, ENSG00000269038, ENSG00000269303, ENSG00000269307, ENSG00000269403, ENSG00000269590, ENSG00000269646, ENSG00000269749, ENSG00000269755, ENSG00000269921, ENSG00000269961, ENSG00000270024, ENSG00000270136,
ENSG00000270177, ENSG00000270299, ENSG00000270316, ENSG00000270332, ENSG00000270344, ENSG00000270419, ENSG00000270562, ENSG00000270607, ENSG00000270761, ENSG00000270775, ENSG00000271040, ENSG00000271099, ENSG00000271200, ENSG00000271335, ENSG00000271361, ENSG00000271714, ENSG00000271784, ENSG00000271853, ENSG00000271855, ENSG00000271857, ENSG00000271888, ENSG00000271938, ENSG00000271949, ENSG00000271991, ENSG00000272081,
ENSG00000272086, ENSG00000272162, ENSG00000272172, ENSG00000272192, ENSG00000272195, ENSG00000272205, ENSG00000272259, ENSG00000272269, ENSG00000272438, ENSG00000272459, ENSG00000272476, ENSG00000272502, ENSG00000272523, ENSG00000272524, ENSG00000272556, ENSG00000272562, ENSG00000272617, ENSG00000272645, ENSG00000272647, ENSG00000272657, ENSG00000272662, ENSG00000272663, ENSG00000272677, ENSG00000272721, ENSG00000272741,
ENSG00000272752, ENSG00000272762, ENSG00000272772, ENSG00000272822, ENSG00000272853, ENSG00000272869, ENSG00000272888, ENSG00000272894, ENSG00000272896, ENSG00000272916, ENSG00000272921, ENSG00000272931, ENSG00000272969, ENSG00000272980, ENSG00000273004, ENSG00000273084, ENSG00000273106, ENSG00000273154, ENSG00000273155, ENSG00000273171, ENSG00000273179, ENSG00000273184, ENSG00000273189, ENSG00000273217, ENSG00000273249,
ENSG00000273269, ENSG00000273270, ENSG00000273341, ENSG00000273345, ENSG00000273432, ENSG00000273571, ENSG00000273674, ENSG00000273734, ENSG00000274259, ENSG00000274269, ENSG00000274322, ENSG00000274430, ENSG00000274605, ENSG00000274760, ENSG00000274798, ENSG00000274845, ENSG00000274874, ENSG00000274922, ENSG00000274934, ENSG00000275294, ENSG00000275395, ENSG00000275437, ENSG00000275468, ENSG00000275630, ENSG00000275646,
ENSG00000275674, ENSG00000275688, ENSG00000276087, ENSG00000276302, ENSG00000276386, ENSG00000276470, ENSG00000276680, ENSG00000276784, ENSG00000276805, ENSG00000277072, ENSG00000277108, ENSG00000277112, ENSG00000277142, ENSG00000277269, ENSG00000277349, ENSG00000277460, ENSG00000277511, ENSG00000277524, ENSG00000277599, ENSG00000277602, ENSG00000277830, ENSG00000277957, ENSG00000277967, ENSG00000277986, ENSG00000278013,
ENSG00000278050, ENSG00000278400, ENSG00000278773, ENSG00000278922, ENSG00000278952, ENSG00000278986, ENSG00000279021, ENSG00000279048, ENSG00000279075, ENSG00000279114, ENSG00000279140, ENSG00000279198, ENSG00000279212, ENSG00000279227, ENSG00000279259, ENSG00000279271, ENSG00000279283, ENSG00000279329, ENSG00000279362, ENSG00000279369, ENSG00000279446, ENSG00000279488, ENSG00000279491, ENSG00000279539, ENSG00000279576,
ENSG00000279584, ENSG00000279609, ENSG00000279641, ENSG00000279650, ENSG00000279673, ENSG00000279689, ENSG00000279692, ENSG00000279742, ENSG00000279799, ENSG00000279809, ENSG00000279827, ENSG00000279859, ENSG00000279865, ENSG00000279879, ENSG00000279886, ENSG00000279901, ENSG00000280129, ENSG00000280151, ENSG00000280152, ENSG00000280161, ENSG00000280186, ENSG00000280211, ENSG00000280233, ENSG00000280303, ENSG00000280331,
ENSG00000280367, ENSG00000280426, ENSG00000280440, ENSG00000280453, ENSG00000280530, ENSG00000280571, ENSG00000280607, ENSG00000280671, ENSG00000280734, ENSG00000280890, ENSG00000280893, ENSG00000280916, ENSG00000280987, ENSG00000281010, ENSG00000281126, ENSG00000281311, ENSG00000281348, ENSG00000281808, ENSG00000282278, ENSG00000282527, ENSG00000282682, ENSG00000282804, ENSG00000282827, ENSG00000282836, ENSG00000282840,
ENSG00000282870, ENSG00000282988, ENSG00000282996, ENSG00000283143, ENSG00000283179, ENSG00000283189, ENSG00000283196, ENSG00000283219, ENSG00000283233, ENSG00000283263, ENSG00000283299, ENSG00000283332, ENSG00000283352, ENSG00000283411, ENSG00000283430, ENSG00000283528, ENSG00000283563, ENSG00000283580, ENSG00000283590, ENSG00000283635, ENTPD1-AS1, ENTPD5, ENTPD8, ENTR1, ENTREP3,
ENY2, EOGT, EOLA2, EOLA2-DT, EP300, EP400P1, EPAS1, EPB41, EPB41L2, EPB41L4B, EPB41L5, EPC1, EPC2, EPCAM, EPCIP-AS1, EPDR1, EPG5, EPHB4, EPHX2, EPM2A, EPM2A-DT, EPN1, EPOR, EPRS1, EPS15,
EPS8, EPS8L2, ERAP1, ERBB3, ERBIN, ERC1, ERCC1, ERCC3, ERCC4, ERCC5, ERCC6L2, ERCC6L2-AS1, ERG28, ERH, ERI1, ERI2, ERLEC1, ERLIN2, ERMAP, ERMARD, ERMP1, ERN2, ERRFI1, ERV3-1, ERVK3-1,
ESAM, ESAM-AS1, ESCO2, ESPN, ESR2, ESRP2, ESRRA, ESYT1, ESYT2, ETF1, ETFA, ETFB, ETHE1, ETNK1, ETNK1-DT, ETS1, ETV2, ETV3, ETV4, ETV5, ETV6, EVA1A, EVA1A-AS, EVA1C, EVL,
EWSR1, EXD2, EXD3, EXO5, EXOC1, EXOC2, EXOC3, EXOC3L1, EXOC4, EXOC5, EXOC7, EXOC8, EXOG, EXOSC1, EXOSC2, EXOSC3, EXOSC4, EXOSC5, EXOSC6, EXOSC7, EXOSC8, EXOSC9, EXT1, EXTL2, EXTL3,
EXTL3-AS1, EZH2, EZR, EZR-AS1, F12, F2R, F5, F7, F8, FAABTP, FAAH, FAAH2, FAAP20, FABP1, FABP5P3, FADS1, FAF1, FAH, FAHD1, FAHD2A, FAIM, FAM110A, FAM111A, FAM111A-DT, FAM111B,
FAM114A2, FAM117A, FAM117B, FAM120A, FAM120AOS, FAM120B, FAM120C, FAM131B, FAM131B-AS2, FAM135A, FAM13A, FAM13B, FAM151B, FAM151B-DT, FAM161B, FAM162A, FAM168A, FAM169A, FAM171A2, FAM174A-DT, FAM174C, FAM185A, FAM186A, FAM187A, FAM193A,
FAM193B, FAM199X, FAM204A, FAM20A, FAM20B, FAM20C, FAM216A, FAM217B, FAM219A, FAM219B, FAM21EP, FAM220A, FAM222A, FAM222B, FAM227A, FAM227B, FAM228B, FAM229B, FAM3A, FAM3C, FAM43A, FAM47E, FAM47E-STBD1, FAM50A, FAM76B,
FAM81A, FAM86B1, FAM86DP, FAM86EP, FAM86FP, FAM86JP, FAM8A1, FAM91A1, FAN1, FANCA, FANCB, FANCE, FANCI, FANK1, FARP1, FARP2, FARSA, FASN, FASTK, FASTKD1, FASTKD2, FASTKD3, FASTKD4, FASTKD5, FAT1,
FAU, FAXC, FBF1, FBH1, FBLN1, FBLN7, FBRSL1, FBXL12, FBXL13, FBXL14, FBXL16, FBXL17, FBXL18, FBXL20, FBXL5, FBXL6, FBXL9P, FBXO10, FBXO11, FBXO15, FBXO16, FBXO17, FBXO21, FBXO28, FBXO30,
FBXO31, FBXO33, FBXO34, FBXO34-AS1, FBXO36, FBXO38, FBXO4, FBXO41, FBXO43, FBXO45, FBXO46, FBXO6, FBXO7, FBXO8, FBXW2, FBXW5, FBXW7, FBXW8, FBXW9, FCF1, FCHO2, FCHSD2, FCSK, FDFT1, FDX2,
FDXR, FECH, FER, FERMT1, FERMT2, FERRY3, FEZ2, FGD4, FGD5-AS1, FGD6, FGF11, FGF18, FGF9, FGFR1, FGFR1OP2, FGFR3, FGG, FGL1, FH, FHIP1B, FHIT, FHL1P1, FHOD1, FIBP, FICD,
FIGN, FIGNL1, FILIP1L, FIP1L1, FIRRM, FIS1, FITM2, FJX1, FKBP11, FKBP15, FKBP1A, FKBP2, FKBP4, FKBPL, FKRP, FKTN, FKTN-AS1, FLCN, FLJ13224, FLJ30679, FLJ38576, FLNA, FLNC-AS1, FLOT1, FLOT2,
FLT3LG, FLVCR1, FLVCR1-DT, FLVCR2, FLYWCH2, FMC1-LUC7L2, FMNL2, FMNL3, FMO5, FMR1-AS1, FN3K, FN3KRP, FNBP4, FNDC3A, FNDC3B, FNIP1, FNIP2, FNTA, FO704657.1, FOS, FOSL2, FOSL2-AS1, FOXA1, FOXA3, FOXD1,
FOXJ2, FOXJ3, FOXK2, FOXM1, FOXN2, FOXN3, FOXO3, FOXP1, FOXP4, FOXP4-AS1, FOXQ1, FOXRED1, FPGS, FPGT, FPGT-TNNI3K, FRA10AC1, FRAS1, FRAT1, FRAT2, FRG1, FRG1-DT, FRG1BP, FRG1CP, FRG1HP, FRMD3,
FRMD6-AS1, FRMD8, FRRS1, FRS2, FRS3, FRZB, FSAF1, FSCN1, FSD1, FSD1L, FSIP1, FSIP2, FSTL3, FTCDNL1, FTH1, FTO, FTSJ1, FTSJ3, FTX, FUCA1, FUCA2, FURIN, FUT5, FUT6, FUT8,
FUZ, FXN, FXR1, FYN, FYRD1, FYTTD1, FZD2, FZD4, FZD4-DT, FZD5, FZD6, G2E3, G3BP1, G3BP2, G6PC3, G6PD, GAA, GAB1, GABARAP, GABARAPL1, GABARAPL2, GABPB1, GABRE, GADD45A, GADD45B,
GALE, GALK1, GALK2, GALM, GALNS, GALNT1, GALNT10, GALNT11, GALNT12, GALNT2, GALNT4, GALNT6, GALNT7-DT, GALT, GAN, GANAB, GAPDH, GAPVD1, GAR1-DT, GARNL3, GARS1, GART, GAS1, GAS2, GAS5,
GASK1B, GASK1B-AS1, GATA2, GATA4, GATAD1, GATAD2A, GATAD2B, GATB, GATC, GATD1, GATD1-DT, GATM, GBA1, GBA1LP, GCA, GCC1, GCC2, GCC2-AS1, GCFC2, GCH1, GCHFR, GCLC, GCLM, GCN1, GCNT3,
GCSH, GDA, GDAP1, GDE1, GDF15, GDF9, GDI1, GDI2, GDPD1, GDPGP1, GEM, GEMIN2, GEMIN4, GEMIN5, GEMIN6, GEMIN7, GEMIN8, GEN1, GET1, GET3, GET4, GFAP, GFER, GFI1, GFI1B,
GFM1, GFM2, GFOD1, GFOD2, GFOD3P, GFPT1, GFUS, GGA2, GGACT, GGCT, GGCTP1, GGCX, GGH, GGNBP2, GGPS1, GGT7, GID4, GID8, GIHCG, GIN1, GINM1, GINS1, GINS2, GINS3, GINS4,
GIPR, GIT1, GIT2, GK5, GKAP1, GLA, GLB1, GLB1L, GLCCI1, GLCE, GLDC, GLG1, GLI1, GLI4, GLIPR1, GLIS2-AS1, GLIS3, GLMP, GLOD4, GLRA1, GLRX, GLRX2, GLRX3, GLRX5, GLS,
GLT8D1, GLT8D2, GLTC1, GLTP, GLUD1, GLUD1P2, GLUD1P3, GLUL, GLYCTK, GLYR1, GMDS-DT, GMEB1, GMEB2, GMFB, GMNN, GMPPA, GMPR2, GMPS, GNA11, GNA13, GNAI1, GNAI2, GNAI3, GNAQ, GNAS,
GNAZ, GNB1, GNB1-DT, GNB1L, GNB2, GNE, GNG12-AS1, GNG4, GNG5, GNL1, GNL2, GNL3, GNPAT, GNPDA2, GNPTAB, GOLGA1, GOLGA3, GOLGA4-AS1, GOLGA8A, GOLGA8B, GOLGB1, GOLM1, GOLM2, GOLPH3, GOLT1A,
GOLT1B, GON4L, GON7, GOPC, GORAB, GORAB-AS1, GORASP1, GOSR1, GOSR2, GOT1, GOT1-DT, GOT2, GPAA1, GPALPP1, GPAT4, GPATCH11, GPATCH2, GPATCH2L, GPATCH3, GPATCH4, GPATCH8, GPBP1, GPBP1L1, GPC6, GPCPD1,
GPD1L, GPER1, GPHN, GPHRA, GPI, GPN1, GPN2, GPN3, GPNMB, GPR108, GPR135, GPR137, GPR137C, GPR157, GPR158, GPR160, GPR162, GPR199P, GPR3, GPR63, GPRC5B, GPRC5C, GPRC5D-AS1, GPS1, GPS2,
GPSM2, GPSM3, GPT2, GPX1, GPX4, GPX7, GPX8, GRAMD1A, GRAMD1C, GREB1L, GREB1L-DT, GRHL1, GRHPR, GRIA2, GRIK4, GRIN2A, GRINA, GRIPAP1, GRK2, GRK3-AS1, GRK4, GRK6, GRM1, GRN, GRPEL1,
GRPEL2, GRSF1, GRWD1, GSAP, GSDMD, GSE1, GSEC, GSK3A, GSK3B, GSK3B-DT, GSN, GSPT1, GSR, GSTA4, GSTCD, GSTK1, GSTM2, GSTM4, GSTO1, GSTZ1, GTF2A1, GTF2A1-AS1, GTF2A2, GTF2B, GTF2E1,
GTF2E2, GTF2H1, GTF2H2C, GTF2H3, GTF2H4, GTF2H5, GTF2I, GTF2IP12, GTF2IP4, GTF2IRD1, GTF2IRD1P1, GTF3A, GTF3C1, GTF3C2, GTF3C2-AS2, GTF3C3, GTF3C4, GTF3C5, GTF3C6, GTPBP1, GTPBP3, GTPBP6, GTPBP8, GUCD1, GUK1,
GUSB, GUSBP1, GUSBP11, GUSBP2, GVQW3, GXYLT1, GYG1, GYS1, GZF1, H1-10, H1-9P, H2AC10P, H2AC12, H2AC13, H2AC14, H2AC15, H2AC17, H2AC20, H2AC7, H2AZ1, H2AZ2, H2AZ2-DT, H2BC12, H2BC14, H2BC17,
H2BC21, H2BC4, H2BC5, H2BC7, H2BC8, H3-3A, H3-3B, H3C12, H3C4, H3C7, H3C9P, H4C1, H4C16, H4C2, H4C8, HAAO, HABP4, HACD1, HACD2, HACD3, HACE1, HADH, HADHA, HADHB, HAGH,
HAGHL, HAL, HAPLN1, HAPSTR1, HARBI1, HARS1, HARS2, HASPIN, HAUS2, HAUS8, HAX1, HBEGF, HBP1, HCCS, HCCS-DT, HCG15, HCG20, HCG25, HCG27, HCG9, HCN3, HCP5, HDAC1, HDAC10, HDAC11,
HDAC2, HDAC3, HDAC4, HDAC4-AS1, HDAC5, HDAC7, HDDC3, HDGF, HDGFL2, HDHD3, HDHD5-AS1, HDIP1, HDLBP, HEATR5A, HEATR5A-DT, HEATR5B, HEATR6, HEBP1, HEBP2, HECTD1, HECTD3, HEG1, HELLS, HELQ, HELZ,
HEMK1, HERC3, HERC4, HERC6, HERPUD1, HES4, HES6, HEXA, HEXA-AS1, HEXB, HEXD, HEXIM2, HEY1, HGD, HGF, HGS, HGSNAT, HHATL, HHEX, HIBADH, HIBCH, HIC1, HIC2, HIF1A, HIF1AN,
HIGD1A, HIGD2A, HIGD2B, HIKESHI, HILPDA, HILPDA-AS1, HINT1, HINT2, HINT3, HIP1, HIPK1, HIPK1-AS1, HIPK2, HIPK3, HIRA, HIRIP3, HISLA, HIST1H3B, HIST2H2AA4, HIVEP1, HIVEP2, HJURP, HK2, HK2-DT, HLA-A,
HLA-E, HLCS, HLCS-AS1, HM13, HM13-IT1, HMBOX1, HMCES, HMG20A, HMG20B, HMGA1, HMGA2, HMGB1, HMGB2, HMGB3P22, HMGCL, HMGCR, HMGCS1, HMGN1, HMGN2, HMGN3, HMMR, HMOX1, HMOX2, HMSD, HNF1A-AS1,
HNF4G, HNRNPA1, HNRNPA2B1, HNRNPA3, HNRNPAB, HNRNPC, HNRNPD, HNRNPDL, HNRNPF, HNRNPH1, HNRNPH2, HNRNPH3, HNRNPK, HNRNPL, HNRNPLL, HNRNPM, HNRNPU, HOMER1, HOMER2, HOOK1, HOOK2, HOOK3, HOXA1, HOXA10-HOXA9, HOXA4,
HOXA5, HOXA7, HOXB-AS1, HOXB-AS3, HOXB2, HOXB3, HOXB8, HOXB9, HP1BP3, HPCAL1, HPD, HPF1, HPS3, HPS4, HPS5, HPX, HRAS, HRCT1, HRH3, HROB, HS1BP3, HS3ST5, HS6ST1, HSBP1L1, HSCB,
HSD11B1L, HSD11B2, HSD17B1-AS1, HSD17B11, HSD17B12, HSD17B14, HSD17B4, HSD17B6, HSD17B7, HSD52, HSDL1, HSF1, HSF2BP, HSF4, HSP90AA1, HSP90B1, HSPA12A-AS1, HSPA14, HSPA1A, HSPA1B, HSPA1L, HSPA2, HSPA2-AS1, HSPA4, HSPA4L,
HSPA5, HSPA5-DT, HSPA6, HSPA8, HSPA9, HSPB1, HSPBAP1, HSPBP1, HSPD1, HSPE1, HSPE1-MOB4, HTD2, HTR5A, HTR7P1, HTRA2, HTT, HTT-AS, HUNK, HUS1, HYAL2, HYAL3, HYCC1, HYKK, HYLS1, HYOU1,
HYPK, IAH1, IARS1, IBA57, IBA57-DT, ICAM3, ICE1, ICMT, ICMT-DT, ID1, ID2, ID2-AS1, ID3, IDH1, IDH1-AS1, IDH3A, IDH3B, IDH3G, IDI1, IER2, IER3IP1, IER5, IER5L, IFFO2, IFI27L1,
IFI30, IFITM2, IFITM3, IFNAR1, IFNAR2, IFNGR1, IFNLR1, IFRD1, IFRD2, IFT122, IFT140, IFT38, IFT46, IFT56, IFT57, IFT74, IFT74-AS1, IFT80, IFT88, IFTAP, IGDCC3, IGF1R, IGF2, IGF2BP1, IGF2BP2,
IGF2BP3, IGF2R, IGFBP1, IGFBP6, IGFL4, IGFLR1, IGHMBP2, IK, IKBIP, IKBKB, IKBKB-DT, IKZF2, IKZF3, IKZF5, IL10RB, IL11, IL12A, IL15RA, IL17D, IL17RA, IL17RB, IL17RC, IL17RD, IL18R1, IL1R1,
IL4I1, IL5, IL5RA, IL6R, IL7, ILF3, ILF3-DT, ILK, ILKAP, ILRUN-AS1, IMMP1L, IMMP2L, IMMT, IMP3, IMP4, IMPA1, IMPA2, IMPDH1, INAFM1, INAFM2, INF2, ING1, ING4, ING5, INIP,
INKA2, INKA2-AS1, INO80B, INO80B-WBP1, INO80C, INPP1, INPP4A, INPP5A, INPP5F, INPP5K, INPPL1, INSIG1, INSIG1-DT, INTS1, INTS10, INTS11, INTS12, INTS14, INTS15, INTS2, INTS4, INTS5, INTS6, INTS6-AS1, INTS9,
INVS, IP6K1, IPMK, IPO11, IPO13, IPO4, IPO5, IPO8, IPO9-AS1, IPPK, IQANK1, IQCB1, IQCE, IQCH-AS1, IQCK, IQGAP1, IQGAP2, IQSEC1, IRAG1-AS1, IRAK1, IRAK2, IRF1, IRF2, IRF2-DT, IRF2BP1,
IRF2BP2, IRF2BPL, IRF3, IRGQ, IRS1, IRX2, IRX3, ISCA1, ISCA2, ISCU, ISG15, ISG20L2, ISLR2, ISM1, IST1, ISY1, ISY1-RAB43, ITFG2-AS1, ITGA2-AS1, ITGA2B, ITGA5, ITGA6, ITGA7, ITGA9-AS1, ITGAE,
ITGAL, ITGAV, ITGB1, ITGB1-DT, ITGB1BP1, ITGB2, ITGB3BP, ITGB4, ITGB5, ITM2C, ITPA, ITPK1, ITPKA, ITPR2, ITPR3, ITPRID2, ITPRIP, ITSN1, ITSN2, IVNS1ABP, IWS1, IZUMO4, JADE1, JADE2, JAG1
